# RAB11FIP2

Organism: Homo sapiens
Source: miEAA, miRTarBase mature

microRNAs (13):
hsa-miR-1-3p, hsa-miR-138-2-3p, hsa-miR-155-5p, hsa-miR-15a-5p, hsa-miR-15b-5p, hsa-miR-16-5p, hsa-miR-192-5p, hsa-miR-195-5p, hsa-miR-21-5p, hsa-miR-215-5p, hsa-miR-4635, hsa-miR-4709-3p, hsa-miR-618
